GO term: positive regulation of dermatome development
Species: Homo sapiens
Database: Gene Ontology annotations
Description: Any process that increases the rate, frequency, or extent of the progression of the dermatome over time, from its initial formation to the mature structure. The dermatome is the portion of a somite that will form skin.
Identifier: GO:0061184
Parent terms: is a positive regulation of embryonic development; is a regulation of dermatome development
Regulates: positively regulates dermatome development
Aspect: biological process
Evidence codes: IDA direct assay

Genes annotated directly (3):
- WNT1 (Wnt family member 1): involved in, IDA PMID:10654605
- WNT3A (Wnt family member 3A): involved in, IDA PMID:10654605
- WNT4 (Wnt family member 4): involved in, IDA PMID:10654605
